Organism: Macaca mulatta
Source: Gene Ontology annotations
Aspect: cellular component
Evidence codes: IBA biological aspect of ancestor; IEA electronic annotation

Genes annotated directly (1):
- WDPCP (WD repeat containing planar cell polarity effector): is active in, IBA | located in, IEA

GO term: axonemal basal plate
Part of the axoneme consisting of a highly electron-dense region at the distal end of the ciliary transition zone within the axonemal lumen at which the axonemal central pair of microtubules is connected to the rest of the axonemal structure.
Identifier: GO:0097541
Synonyms: axoneme basal plate
Parent terms: is a cellular anatomical structure; part of axoneme
